Set: eosinophils
Species: Homo sapiens
Database: Harmonizome dataset GeneRIF Biological Term Annotations
Set type: biological term
Association: gene-biological term associations from literature-supported statements describing functions of genes
Measurement: association by literature curation

Genes (168):
OXER1 F2R SIGLEC8 CMA1 CEACAM8 SSH1 CCL11 MMP9 IDO1 TLR3 MCL1 SNAP23 CLC NOD2 PLA2G2A ITGA4 SLIT2 BDKRB1 RAP1A ADGRE1 CCR3 CYBB TMSB4X TNF CD48
TNC NFKB1 ICAM1 PTAFR PTGDR2 STAT6 MMP17 PTGS2 MIR21 IL5RA PTGDR CCL5 IL5 IL13 PIM1 RNASE3 VEGFA CCL2 CRISP3 IL15 CDH1 RIGI IL17RA SIGLEC9 NTF4
ITGA2 CASP3 LGALS8 CTNNA1 NOS3 PROCR S100B IL3RA POSTN CXCL1 VCAM1 MAPK1 TNFRSF10B FPR2 IL25 CCL23 NOS1 FADD TLR2 RNASE2 DPP10 CXCL11 SELPLG IL33 BCL2
CCL26 CCL24 PLA2G5 F2RL1 THBD CD3G CHUK IL1B IL17RB IL27 FAF2 SOCS3 PRKCD DPP4 IL33R ID2 CD69 IL32 NOS2 PTGER4 LGALS9 PIK3CG ICAM3 RAB27A XDH
FPR1 SPP1 AREG BDKRB2 CX3CR1 TSLP STAT3 AQP1 ALOX5 HRH4 VAMP2 NGF PPARG LYN TNFRSF10A CXCL8 MAPK14 NTF3 ITGAM SCGB1A1 BID GPER1 BIRC5 TRG BDNF
CCL16 CYSLTR1 FAS PRNP F3 FCGR3B NLRP3 FLT1 ITGA1 IGHE PIN1 IFIH1 LILRA2 CXCL12 LTB4R TGFB1 LTF CD28 IL17A TRD CSF2 MAPK3 IL4 IL31 IL9
IL1R1 LAMB3 PRG2 GATA1 AGER LTC4S BIRC3 RHOA TJP1 CYP4F3 TNFSF14 CXCL10 NOD1 CCR7 GZMA ITGB2 EGFR IL3
